Positive bloodstream tuberculosis-induced T-cell-based interferon-gamma release assay
Homo sapiens, Human Phenotype Ontology gene annotations

Detection of Mycobacterium tuberculosis in the bloodstream by means of detection of interferon-gamma secreted by T cells in response to specific antigens from Mycobacterium tuberculosis, commonly 6kD early secretory antigenic target-6 and 10kD culture filtrate protein-10.

Identifier: HP:6000901
Synonyms: Positive T-SPOT-tuberculosis test in the bloodstream
Parent terms: is a Positive blood infectious agent test

Genes with this phenotype in their diseases (1):
- PDCD1 (programmed cell death 1): autoimmune disease with susceptibility to mycobacterium tuberculosis (OMIM:621004, 1/1)
